# Kaposi Sarcoma

Organism: Homo sapiens
Source: miEAA, HMDD precursor

microRNAs (37):
hsa-mir-155, hsa-mir-942, hsa-mir-1293, hsa-mir-98, hsa-let-7c, hsa-mir-99a, hsa-mir-149, hsa-mir-31, hsa-mir-126, hsa-mir-409, hsa-let-7f-1, hsa-mir-222, hsa-mir-891a, hsa-mir-708, hsa-let-7d, hsa-let-7a-3, hsa-mir-146a, hsa-let-7g, hsa-mir-320d-1, hsa-let-7a-5p, hsa-mir-21, hsa-mir-498, hsa-let-7f-2, hsa-mir-100, hsa-mir-335,
hsa-let-7a-1, hsa-mir-1258, hsa-mir-221, hsa-let-7a-2, hsa-mir-17, hsa-mir-608, hsa-mir-199b, hsa-let-7i, hsa-let-7b, hsa-mir-711, hsa-let-7e, hsa-mir-320d-2
